Oestrogen deficiency
Homo sapiens, Enrichr library DisGeNET

Set type: genes associated with a disease
Resource: https://www.disgenet.org

Genes (35):
AGT, APOE, BMI1, BRCA1, CAT, CCL2, COMMD3-BMI1, CYP19A1, DYRK1A, ESR1, FAS, FOXO1, FSHR, HIF1A, IFNG, IGF1, IL1A, IL1B, IL6, LEP, MIR151A, MIR210, MYC, PLCG2, PPP2CA,
PTK2B, PTPA, RB1, RBBP4, SHOX, TERT, THNSL2, TJP1, TNF, TNFRSF11B
